Organism: Mus musculus
Source: CellMarker 2.0
Tissue: Embryo
Condition: normal

Marker genes (2):
- Egfr (epidermal growth factor receptor): experiment (PMID 27105606)
- Nestin: experiment (PMID 27105606)

Cell type: Skin stem cell, Embryo
Cell Ontology: CL:0000034
Papers: Immuno- and gene expression analysis of EGFR and Nestin during mice skin development. Tissue & cell 2016 (PMID 27105606)
